ZNF334
Homo sapiens, Harmonizome dataset Pathway Commons Protein-Protein Interactions

zinc finger protein 334. This gene encodes a member of the C2H2 zinc finger family. The encoded protein contains a Krueppel-associated box, fourteen C2H2 zinc finger domains, and four C2H2-type/integrase DNA-binding domains. Decreased expression of this gene may be a marker for rheumatoid arthritis. Alternative splicing results in multiple transcript variants that encode different protein isoforms. [provided by RefSeq, Jul 2012] (NCBI Entrez Gene Database, 55713)

Link: http://www.ncbi.nlm.nih.gov/gene/55713
Set type: interacting protein
Association: protein-protein associations from low-throughput or high-throughput protein-protein interaction data
Measurement: association by data aggregation

Genes (2):
- CCNDBP1 (cyclin D1 binding protein 1)
- CDC37 (cell division cycle 37, HSP90 cochaperone)
